Organism: Arabidopsis thaliana
Source: Gene Ontology annotations
Aspect: biological process
Evidence codes: IMP mutant phenotype

Genes annotated directly (1):
- LrgB (uncharacterized protein): involved in, IMP PMID:23382251

GO term: glycerate transmembrane transport
The process in which glycerate is transported across a membrane.
Identifier: GO:1901975
Parent terms: is a carbohydrate transmembrane transport; is a aldonate transmembrane transport
